GO term: alpha-N-acetylgalactosaminide alpha-2,6-sialyltransferase activity
Species: Xenopus tropicalis
Database: Gene Ontology annotations
Description: Catalysis of the reaction: CMP-N-acetylneuraminate + glycano-(1->3)-(N-acetyl-alpha-D-galactosaminyl)-glycoprotein = CMP + glycano-[(2->6)-alpha-N-acetylneuraminyl]-(N-acetyl-D-galactosaminyl)-glycoprotein.
Identifier: GO:0001665
Parent terms: is a sialyltransferase activity
Aspect: molecular function
Evidence codes: IBA biological aspect of ancestor; IEA electronic annotation

Genes annotated directly (3):
- abo2 (alpha-N-acetylgalactosaminide alpha-2,6-sialyltransferase 2-like): enables, IEA
- st6galnac1 (ST6 (alpha-N-acetyl-neuraminyl-2,3-beta-galactosyl-1,3)-N-acetylgalactosaminide alpha-2,6-sialyltransferase 1): enables, IEA; IBA
- st6galnac2 (ST6 (alpha-N-acetyl-neuraminyl-2,3-beta-galactosyl-1,3)-N-acetylgalactosaminide alpha-2,6-sialyltransferase 2): enables, IEA; IBA

Genes annotated directly: enables, IBA (4):
st6galnac4, st6galnac6, st6galnac3, st6galnac5
